Organism: Mus musculus
Source: TFLink, small- and large-scale evidence (part 1 of 3)

Targets (9760):
Cd2ap, Fzd2, Cyth2, Ube2i, Iqgap1, Kif11, Fbl, Zfp663, Pak4, Serpinb6a, Tpm3, Rarres2, Kcnd3, Camkmt, Akr1e1, Cep76, Irf2bp1, Mark2, Efcab6, Washc3, Tmem176a, Ak5, Ercc6l, Lmbrd1, Ptprd,
Csgalnact1, Cops8, Tmem167, Lcn5, Spry2, 9430015G10Rik, Brme1, Tcp1, Flnc, Vps45, Dnajc27, Cdkl5, Agpat4, Ankle2, H13, Smap1, Tdrd7, Tmem237, Ube2d2a, Pknox2, Magohb, Mrm3, Gapdh, Nars2, Slc35h1,
Proser3, Wscd2, Pms2, Rfx2, Radil, Plcl2, Ubald2, Gclm, Glt8d2, Ssc4d, Hes1, Glyr1, Ilf3, Tm9sf1, Mfge8, Nisch, Aven, Calm3, Hykk, Lekr1, Capzb, Rpl27, Mea1, Manba, Rabgap1,
Copz1, Spata24, Six5, Zfp74, Ska3, Stt3b, Snx17, Prdm11, Rdx, Rps19bp1, Spcs3, Elf1, Plec, Prelid1, Hsd17b14, Mlec, Snrpa, Hspa4, Rai14, Ostc, Tlr4, Bicd1, Ppa1, Tmprss11f, Bacc1,
Pmpcb, Sars2, Cacna1h, Sec13, Tfb2m, Anxa5, Cops2, Zfp810, Qsox2, Tnfsf12, Intu, Gstt1, Ulk1, Zfp180, Adck5, Rpl27a, Dusp3, Ubtd1, Lbx1, Psmd13, Ssbp1, Ppp1r13l, Pex16, Polr1g, Ccn5,
Stt3a, Spag9, Cep85l, Ptgr3, Yif1b, 1810010H24Rik, Mrpl2, Mindy2, Tgm5, Arpc4, Rsrc1, Tnrc6a, 4930519P11Rik, Ipo9, Gltpd2, Ifrd1, Golgb1, Papola, Tac2, Zmym6, Spast, Qdpr, Gjb4, Lamc1, Aqp7,
Bloc1s5, Cib3, Sec22a, Cnot10, Plekhf2, Pip4k2c, Pfkfb2, Polr3gl, Prpf3, Ddx3x, Dbn1, Tmem177, Sptssa, Susd6, Srrm1, Capn7, Eno1, Fnip1, Mfap3l, Ppp6c, Clcf1, Lrp11, Zbtb38, Dnah6, Stx4a,
Oasl1, Rpl15, Cpa2, Vps36, Ccdc171, Naxe, Mark3, Aldh3a1, 1500011B03Rik, Ddit4, Eif2s3x, Pi4k2a, Ap1ar, Tnik, Tceal9, Spaca9, Tax1bp3, Tpbg, Lrrc40, Npat, Mid1ip1, Det1, Sstr2, Pitpnc1, Mfap1a,
Kyat1, Ncoa6, Zfp120, Spred1, Onecut2, Ylpm1, Cpsf7, Clk4, Psmg2, Mrpl45, Mdh1b, Spred3, Calm2, Adcy6, Rhbdd2, Fam3c, Tnpo2, Smarcd2, Rab1b, Ormdl1, Maf, Sgsh, Hpse, Med29, Bcl10,
Rev3l, Grcc10, Gk, Cnep1r1, Hscb, Pnpla2, Gm19426, Inf2, Plaa, Vps37a, Polr2m, Mpnd, Axin1, Zmat1, Ctbp2, Scx, Trmt1l, Otop1, Lsm1, Smarce1, Ndufb2, Ube2b, Gm49486, Ubb, Ap1b1,
Mrpl21, Sesn2, Dnal4, Lgr4, Nudt3, Mtmr9, Arhgef40, Gm28047, Tmem263, Dok4, Fam149b, Coa7, Tuba4a, Foxo6, Tbc1d4, Rnf170, Npepps, Tada1, Pdk4, Arhgap28, H2bc3, Zfr2, Pik3ip1, Ncald, Tecpr2,
Dnase1l1, Ptgfrn, Qrsl1, Tial1, Tmco1, Dvl1, Bloc1s2, Kcnn3, Prune1, Nt5m, Ptpa, Lfng, Id1, Sod3, Ywhag, Pygo2, Katnbl1, Evi5, Grwd1, Thyn1, Stoml1, Elavl1, Mars1, Iqsec1, Ubxn11,
Vasn, Mapk1ip1l, Polr3f, Acsl4, Sox11, Ulbp1, Nudt8, Mlh1, Il11ra1, Cfl2, Pam16, Rnf227, Csrp2, Tmie, Ccn4, Mbnl2, Smo, Synm, Fn3k, Lrrfip1, Erg28, Atp5pd, Snx3, Acad8, Slc45a3,
Dcn, Comtd1, Nfe2l1, Tsku, Ppp2r1a, Bok, Elovl4, Blnk, Fggy, Adap2, Colq, Zfp974, Cbr1, Lgals3, Rtl6, Zfp281, Nadk, Dnai7, Usp19, Nfkbie, Lpcat3, Pura, Morn5, Dcaf1, Utp23,
Faim2, Gramd2a, Btbd7, Hey2, Dnajb4, Lig4, Otud7b, Gm20458, Anapc10, Atp6v0b, Tbl3, Il15ra, Terf2, Tigd5, Rufy3, Arhgef10l, Ddx20, Trp53inp1, Ndufb5, Mafb, Mmp17, Tpi1, Rala, Sdc2, Ankra2,
Foxk1, Ly6m, Dnm2, Ca5b, Tst, Pmm2, Hectd2, Wnk4, Slc9d1, Txndc15, Arhgef12, Rhob, Dhdds, Harbi1, Gng12, Slc16a3, Fam117b, Mapk14, Mrtfb, Psmd10, Cmtm4, H2ac4, Nr1d1, Akip1, Ttc8,
Fabp5, H2-T22, Rbms2, Bak1, Gipc2, Ap2a2, Ankrd46, Cryab, Cnnm2, Ttc21a, Lgr6, Ap3d1, Rsf1, Rab3il1, Map3k4, Lin54, Osr1, Slc35a4, Zfp558, Colgalt1, Ttc28, Socs1, Cbs, Nfatc2, Srxn1,
Dhx58, Tigd2, Ccnd2, Coa8, Sub1, Tmem108, Ltn1, Nsun7, Ccn3, Rpl13, Prorsd1, Srrm3, Rab22a, Ppp1r14b, Kti12, Lrrc14b, Cidec, Amy1, Rpp30, Atmin, Pgghg, Tmem131, Rev1, Pfn4, Haus7,
Atp5f1c, Msc, Fam222a, Gon7, Ezr, Herc4, Suco, Bid, Cyb5rl, Tspo, Card19, Crocc, Sema3c, Ing3, Ebf2, Tatdn1, Baz1a, H6pd, Fam168a, Acot1, Zfp771, Ctdnep1, Atad2, Zfp64, Sgcb,
Phip, Trabd2b, Lrch3, Brwd3, Epc2, Ubl3, Ccdc9, Galntl6, Zbtb48, Adcy7, Gm5468, Nherf1, Bscl2, Tm7sf3, Ctps2, Prss53, Prpf8, Otud3, Rgs9bp, Hadh, Lztfl1, Abcc5, Bet1, Herc2, Stk32c,
Eps15l1, Abcd1, Il6st, Lsm6, Gas1, Phb2, Arhgap26, Hexim1, Nadk2, Clec2d, Adamts1, Cox4i1, Sema3e, Mcf2l, Mmp9, A4galt, Rcl1, Dut, Psmd11, Adh4, Rpusd1, Abhd18, Prpf38b, Plgrkt, Gpr39,
Rps6ka5, Tmem198b, Asxl2, Cops6, Pts, Ppat, Vps35, Ddx39a, Cap1, Stk17b, Bphl, Sec14l4, Acadsb, Nectin1, Amz2, Pdcd6ip, Osbpl8, Ifi211, Ints9, Maff, Phkg1, Adam10, Cyp2t4, Ell2, Cdc73,
Odf2, Adcy3, Rhoq, Rtkn2, Tmem128, Map3k8, Tstd3, Ing2, Espl1, Psme3, Lamp1, Ctbs, Amotl2, Slfn9, Mtus1, Ptpn13, Rnf121, Nol7, Aoc3, Virma, Eef2k, Nrf1, Aldh2, Cct6b, Ascl2,
Timcc, Trmt11, Polr2d, Bach1, Mrps34, Tceanc2, Sike1, Ykt6, Hkdc1, Zfp623, Tmem163, Krtcap2, Gbp7, Htra2, Jade3, Erich2, Smad4, Nit2, Nap1l4, Rdh12, Gpc5, Coq8b, Togaram1, Rac1, Ugt1a6a,
Ckap2, Ccser1, Ints6, Rpl14, Tob2, Cdc20, Rims2, P2ry6, Rpgrip1l, Anks1, Gm3646, Bola2, Ccdc159, Dbh, Kdm4c, Egflam, Cetn4, Cdkn1a, Pmf1, Ctnna1, Erbb2, Gpr146, Ccdc191, Rspo1, Ldlr,
Hnrnpd, Nono, Urb1, Ndfip1, Gdpd1, Cyld, Rnps1, Aloxe3, Slc38a7, Aatf, Ldha, Gpam, Mblac2, Pigyl, Pccb, Col23a1, Sh3kbp1, Hycc2, Pck2, Stim1, Prelp, Cdc27, Zbtb46, Gart, Mpp1,
Fam221b, Cstb, Smad9, Ptbp2, Ints8, Stx18, Ppp5c, N4bp2, Ddx17, Fmnl3, Mmgt1, Txndc11, Zfp938, Suv39h2, Akirin2, Ankef1, Cyb561, Stip1, Atf7, Dus2, Spr, Anxa4, Tma16, Wsb1, Cdk20,
Rbm33, Abhd4, Inpp5e, Esyt2, Thrsp, Ccdc17, Atp8b2, Casq1, Snf8, Hhex, Hdac7, Abhd17a, Trim59, Pfkp, Spryd7, Nos1ap, Zfand3, Frat2, Eef2kmt, Spats1, Alkbh5, Ddb2, Cit, Anks6, Pfn2,
Zbtb33, Ddx52, Zc3h8, Hprt1, Fam107b, Gm42957, Pusl1, Hes2, Leo1, Gm28557, Adck2, Nup210, Lman1, Rexo2, Ndufs6, Tbc1d12, Slc6a6, Mst1r, Ccdc146, Agap2, Kat14, Podnl1, Gnb1, Fuom, Tmem19,
Slc38a2, Ccdc80, Timm8a1, Orc3, Prrc2c, Bclaf3, Tmc6, Klf4, Ccdc34, Kat7, Trnt1, Man1b1, Slc35a2, Psrc1, Fth1, Tg, Pla2g15, Cyb5r4, Rubcnl, Ppp1r12a, Ifi27, Taf4, Clca2, Ubtd2, Tmem95,
Gli2, Plce1, Xrcc4, Sptbn1, Cog8, Mthfd1l, Adamtsl1, Ccno, Slc11a2, Ube2q2, Gtf3c2, Morc4, Vsir, Paics, Slc60a2b, Retsat, Irf2, Eif3b, Myg1, Socs7, Hmg20b, Prrg2, Eepd1, Gm20532, Ptprk,
Ankrd1, Copg2, Fnbp1l, Eln, Nek6, Lyrm9, Grpel1, Apmap, Nipal3, Actg1, Ciart, Aptx, Ppt2, Nptn, Unc13b, Dgka, Tsen34, Acadvl, Gapvd1, Frmd6, Slc24a3, Nomo1, Zfyve26, Thap1, Tbc1d8b,
Mrpl13, Grhl1, Fzd1, Pea15a, Vcl, Mapk3, Mmaa, Syt14, Cfap57, Phrf1, Frmd5, Natd1, Slc9a8, Ube2g1, Scyl1, Anapc15, Itch, Egln1, Pard6b, Ip6k2, Tmem9b, Col16a1, Ndel1, Slc15a4, Pja2,
Fzd5, Mlxip, Trip6, Fnta, Sema5a, Map6, Sh3d19, Xpo7, Nop53, Bcas1, Fam135a, P2rx6, Sec63, Hoxb7, Naglu, Tkt, H2ax, Eif5a, Lrrc8e, Cdk17, Sox6, Zfp1006, Gdpd5, Pdcd11, Lrrc73,
Zfp69, Ccdc15, Gm17268, Gnat1, Mpzl3, Zfp236, Mcub, A730061H03Rik, Drc3, Rapgef6, Arrdc3, Sardh, Cul1, Lyset, Taok1, Plk3, Golm2, Rab4a, Sgsm2, Rfx1, Dapk3, Itpa, Tnfrsf12a, Acat1, Vegfb,
Gm9776, Rps15, Tomm20, Synj2, Efcab14, Tep1, Akap8, Rnf25, Cox14, H2ac7, Armc7, Recql4, Echdc3, Pla2g2e, Thsd7a, Zfp51, Tbpl1, Ranbp10, Eif2b1, Nme1, Chpf, Tepsin, Trak2, Pheta1, Borcs5,
Tfam, Trmt61a, Tbc1d9b, Slc35f5, Mrpl10, Pisd, Ubr1, Aco2, Pgm1, Slc44a2, Matcap1, Flot1, Cldnd1, Mospd1, Ep300, Msantd3, Tiam2, Zbtb5, Endog, Fdx2, En1, 4933424G06Rik, Serp1, Serpini1, Kctd12,
2010109A12Rik, U2surp, Psmb7, Ngef, Ero1a, Gfpt1, Cytl1, Tbl2, Snrpc, Pin4, Fstl3, Pdlim1, Nol11, Hacl2, Ptpn2, Skap2, Pigq, Nsdhl, Igbp1, Ppp1cb, Gpr137c, Pigo, Cggbp1, Colec12, Rwdd3,
Efemp2, Mki67, Sanbr, B3gnt3, Snrnp27, Xpot, Ap2a1, Haus3, Madcam1, Carmil1, Nbeal1, Brat1, Snx4, Cd1d1, Sh2b1, Rhbdd1, Cldn3, Mycbp, Ctdp1, Dab2ip, Irgm1, Zfp184, Sik1, Tbc1d8, Mtmr3,
Pip5k1a, Tmem38b, Acvr1, Fdft1, Morn1, Arl6ip6, Kmt5b, Nr1d2, Klhl24, Atad1, Abhd14a, Ppp1r7, Ccdc12, Cdk1, Gen1, Hmgcr, Klhdc10, Ust, Dolk, Pla2g5, Atg5lrt, Tle1, Ap2m1, Mavs, Mrps2,
Ubr4, Glt8d1, Traf4, Ctnna3, Slc16a14, Mtss1, Zfp580, Zfp691, Sh3rf1, Robo3, Ca2, Ndufa12, Fancl, Pold2, Egfr, Rchy1, Slc43a3, Pcnx4, Sntb2, Sinhcaf, Chst5, Aff1, Slc4a2, Map3k6, Cd44,
Fkbp1a, Pkp2, Cfap36, Ube2r2, Fbrsl1, Tnpo3, Cpxm2, Tex264, Hmmr, Ddhd1, Sec24c, Amacr, Mien1, Rreb1, Rif1, Zdhhc2, Tbc1d10c, Cirbp, Cisd2, Lars1, Prkx, Uba6, Rsbn1, Dhrs7, Zfp641,
Ak8, Cldn12, Pcgf2, Parp3, Mbd6, Tlr12, Tmem135, Strap, Rack1, Garre1, Or10aa1, Parp2, Prep, Orc5, Zdhhc3, Nol12, Mccc2, Nrbp1, 6430550D23Rik, Paqr8, Dnaaf1, Parp11, Trpm4, Tdp2, Fst,
Clu, Akna, Rnmt, Ecm1, Tbl1xr1, Ecd, Aqp11, Napb, Gtpbp2, Fbxw11, Pfkm, Zfc3h1, Bop1, Nrxn2, Gabre, Xpo4, Tmem119, Capza1, Tnfsf11, Ado, Cdh13, Ndufaf3, Sod2, Mcts2, Uxs1,
Ankrd54, Kdm1b, Mif4gd, Zfp800, Rab5b, H1f3, Psmg4, Zfp729a, Smdt1, Aldoa, Lamb2, Pde1a, Zfp260, Mapk6, Timm22, Rab2a, Rap1a, Obi1, Spag5, Vangl2, Ilk, Ubash3b, Emc3, Tut4, Cul7,
Arl4a, Apoh, Mdp1, Atg9a, Cdc14a, Proc, Dlk2, Slc25a19, Mtmr2, Mapk8ip3, Gins1, Ssmem1, Trim16, Clpp, Usp1, Cst3, Pon3, Cipc, Cracd, Wdr5, Acvrl1, Gnmt, Rnaseh2c, Tbk1, Kctd6,
Rps8, Rad54b, Phf20l1, Ca13, Sult6b1, Mt1, Pip5k1c, Enpp6, Sorbs3, Snx13, Arhgap31, Man1c1, Fam184b, Hyal1, Gas2l1, Gpatch2, Ephb6, Rmnd5b, Acot13, Kirrel1, Bpnt1, Tada2b, Gopc, H2az2, Def8,
Prkrip1, Tbrg4, Dpp7, Cuedc1, Macir, Tmem268, Dcaf6, Rcan3, C730034F03Rik, Ranbp9, Mbd3, Lima1, Foxl1, Spp1, Ppp2r2a, Rxrb, Septin12, Mpdu1, Fundc2, Inpp5b, 2410002F23Rik, Selenbp1, Ccni, Mtmr4, Dram2,
Wwp1, Foxj2, Aggf1, Lypd8, Dnajc7, Slc2a4, Tfg, Pbrm1, Mllt3, Olfml3, Gpr15lg, Tm2d2, Mrpl1, Ints12, Ndufs7, Zdhhc18, Itprid2, Gchfr, Cdc5l, Steap4, Lhfpl7, Abhd10, Slpi, Cables2, Polr1has,
Rnf20, Zhx2, Raet1e, Maml1, Rbm4b, Serpinb5, Trappc2l, Mboat7, Prss46, Impact, Ccnc, Dpagt1, Cd63, Phykpl, Itsn1, Hspa12a, Rassf6, Rsph3a, Isoc2a, Or1e22, Hnrnpl, Gm43738, Cndp2, Ctsd, Cdkl3,
Otub1, Amer1, Dlgap5, Enpp2, Nmral1, Tmem50b, Ebf1, Brinp2, Adpgk, Ablim1, Dynlt2b, Emp3, Axin2, Fam227a, Sec61a2, Hspe1, Nkain1, Slc30a5, Fbxo46, Akr7a5, Vldlr, Numb, Fmr1, Metap1d, Scrt1,
Cxcl1, Abcb8, Tcf19, Ror1, Cth, Eif5b, Traf5, Slc39a3, Hps5, Gm10717, Med13l, Serf2, Tnfaip3, Setd3, Hif1a, Zfp513, Sertad3, Ccdc43, Pax6, Gtf2h1, Dzip3, Tmppe, Tppp3, Postn, Mgat4b,
Tsfm, Rnf111, Fbxl5, Ralgapa2, Gfap, Flywch2, Sugt1, Wdr11, Zfp599, Ahsa1, Zfp597, Dpy30, Senp3, Zdhhc5, Samtor, Lyl1, Lrrc75a, Ptprf, Rer1, Fmo1, Tmem98, Nsmce3, Cfap299, Diablo, Rnf115,
Asb15, Kifc5b, Thop1, Lnpep, Csnk1a1, Trappc4, Fam187a, Tor4a, Tfip11, Nptxr, Commd1b, Rpap2, Mapk1, Cdkn2a, Zmym5, Scd4, Mapk8ip2, Fat1, Rexo1, Parl, Nle1, Pkd2, Resf1, Fbxo38, Gm10778,
Zfp58, D16Ertd472e, Fbxo7, Kbtbd8, Nrtn, Peak1, Rffl, Cdr2, Pdf, Slc5a6, Cep104, Prkca, Prkra, Eif1ad, Rab35, Zfp263, Plscr3, Cnot6, Etv3, Spata33, Fnbp4, Eif2b5, Pa2g4, Prxl2c, Bcar3,
Zfp958, A930004D18Rik, Pfdn2, Ciz1, Cpsf4, Coro1c, Pnkp, Snap47, Ctsb, Neil3, H2ac22, Ddah1, Cyfip1, Cdkl1, Tpm4, Trim47, Get3, Prkab2, Zfp462, Stk11ip, Phpt1, Atp6v1g1, Prpf40a, Il4ra, St3gal2,
Slbp, Epha1, Ttc36, Ubc, Zc3h13, Tmem106b, Tnfaip8l2, Pgap1, Fhod3, Scyl2, Cltb, Hsd11b1, Chmp3, Begain, Ndufa2, Supt6, Tead3, Sirt3, Dmwd, Ube3d, Mx2, Taf11, Lcn12, Peds1, Chchd2l2,
Nabp2, Phtf2, Nr1i3, Tab2, Baz1b, Jmjd7, Fbxl12, Tjp1, Emc6, Ivns1abp, Snx24, Fbxl4, Ppp1r3f, Atxn1l, Akt3, Slit2, Rbl2, Rbm27, Ing1, Mrps17, Cd24a, Ergic2, Adig, Efna1, Rad51ap1,
Aldh16a1, Rtn4, Asgr2, Fbxo43, Ehd3, Rasal3, Adamts9, Sp4, Rab34, Slc60a2a, Csrp1, Jmy, Fkrp, Cdcp2, Ifit2, Cdc42se2, Eny2, Snx33, Mphosph8, Sh3glb1, Eva1c, Tmem217, Shpk, Zmynd12, Pdgfc,
Zfp788, Dpf1, Tab1, Slk, Ss18l2, Pde6d, Zfp318, Skp2, Rpn1, Kif9, Cct2, Ints3, Cetn3, Adk, Nek4, Chek2, Rnf222, Chst7, Samd8, Vps26b, St13, Brd1, Hcfc2, Taf13, Cmc2,
Faap100, Cbx5, Piezo2, Cep290, Spmip7, Qtrt2, Rbpms, Sarnp, Parm1, Chchd4, Ist1, Abat, Cibar1, Mybbp1a, Oip5, Gm43552, Kcnk7, Tifa, Zfp607b, Gm29394, Ilf2, Eif2b4, Syncrip, Syngr4, Mturn,
Aacs, Nuak1, Samd9l, Znhit1, Pofut2, Cnot4, Tmprss12, Ddx51, Trappc13, Otub2, Cd248, Ptger1, Zyx, Usp54, Slc9a5, Slc25a14, Gramd1a, Krtdap, Rbm17, Angptl4, Add3, Ppp1r1b, Wdr75, Bcl2l2, Polr3c,
Vps8, Csrnp2, Cnbp, Bcan, Csnk2a1, Tmem191, Cask, Rad9b, Pwwp2a, Mrpl40, Lck, Oat, Kdm1a, Sipa1l3, Kif2a, Gm28778, Luzp1, Vars1, Sphk2, Dhx30, Cryl1, Epb41l2, Rhog, Alas1, Arhgap17,
Ttc33, Alg6, Abracl, Eed, Col4a3, Slc26a11, Plk4, Dcxr, Sh3pxd2a, Dpyd, Pde4d, Mt2, Sppl2b, Cop1, Rb1cc1, Orc2, Armc1, Zfp592, Ercc4, Vax2, Prkar2a, Wdr38, Ube2m, Fuca1, Elf2,
Smchd1, Clk2, Cep68, Nacc2, Bbof1, Cdkl2, Morf4l2, Txnl1, Spata2l, Ppm1m, Pmm1, Ndufa3, Nudt16l1, Myo1e, Lgals1, Col18a1, Dock1, Prdm9, Capn15, Hyal3, Eif5, Sde2, Arrdc2, Lrrc56, Msto1,
Fbxl18, Ptpn5, Tra2a, Kctd15, Rdm1, Eif4b, Wdr33, Tcp11l2, Pcyt1a, Bloc1s4, Krcc1, N4bp2l2, Zc3h6, Nwd1, Rnf168, Nrde2, Dclre1c, Cmtm6, Fpgt, Fmn1, Smcr8, Cimap1c, Cep350, Dag1, Spag4,
Becn1, Mtmr12, Dnaja2, Rnf141, Chaf1b, Angptl8, Cgref1, Rpl18, Fmc1, Ptcd1, Yeats4, Surf6, Adipoq, Aldh4a1, Nt5c3, Csnk1g2, Serac1, Stn1, Cep57l1, Txn2, Deup1, Decr1, Sh2d4a, Ddit3, Cxcl5,
Polr2c, Cox15, Sik2, Dip2a, Tdrd3, Nin, Alg14, Msh6, Gng5, Ndufaf7, Appl2, Etfbkmt, Ift20, Rhobtb3, Ssr4, Pygo1, Uqcc4, Zfp442, Pcm1, Fcor, Mroh4, Surf1, Dglucy, Tcerg1, Sap30l,
Phf10, Pcmtd1, Snai2, Lin52, Pcid2, Mical1, Ncam1, Rap1gds1, Abcb1a, Nol4l, Ifitm10, Ly96, Pithd1, Nt5dc1, Specc1l, Safb2, Dll4, Slc31a1, Zfp7, Ptgs1, Ctps1, Aup1, Bltp3a, Thap11, Rpl21,
Tmem242, Ifitm2, Galt, Prdx5, Cops4, Fos, B2m, Nrm, Zfp637, Rnf214, Miip, Mns1, 1700029F12Rik, Phf3, Stambp, Usp39, Blvra, Hgf, Rnf128, Csde1, Fitm2, Tmem209, Tulp3, Thtpa, A530084C06Rik,
Sec23a, Mageh1, Atn1, Mon1a, Tdrkh, Dennd5b, Map2k6, St6galnac2, Meaf6, Lgalsl, Fut4, Psmd4, Stard5, Pabir1, Gins3, Ppdpf, Gnai3, Jdp2, Hspa2, Nr4a1, Pld1, Nsd2, Tlnrd1, Atp1b1, St3gal3,
Cmtr2, Acox3, Nfkb2, Cdan1, Chd1, Frmd8, Mc1r, Capn9, Phf7, Dclre1b, Arl14ep, Wdr45, Fhdc1, Shox2, Smpdl3b, Ankrd10, Gabbr1, Pard6a, Lemd2, Brd4, Dexi, Gstt2, Abtb1, Triobp, Ticam1,
Zzef1, Smim12, Itga4, Pawr, Smg6, Zfp653, Smad5, Alkbh6, Gga2, Nrg4, Gdnf, B4galt3, Cdr2l, Dhps, Pan3, Lactb2, Arhgef19, Bola1, Gtf2f1, Atrnl1, Klhdc3, Gtpbp8, Polg, Vps50, Mob2,
Fsd1l, Sumo2, Hnrnpu, Notch3, H1f4, Tpd52, Gfer, Ccdc162, Zfp523, Fhl2, Fads1, Zdhhc7, Ung, Rhoj, Nudt2, Sgpl1, Txn1, Rapgef2, Cfap300, Ginm1, Aldh1l2, Hsp90b1, Pitx3, Tmem223, Cdt1,
Cct5, Atp11b, Rpp25, Otulinl, Aurka, Atf6b, Dcaf5, Casp2, Focad, Chrd, Bard1, Taf8, Tmem222, Cox6c, Coq9, Tut1, Ubl5, Zbtb9, Psma1, Arfrp1, Ankrd27, Rbbp7, Fsip1, Lrrc8d, Cdh2,
Ints2, Depdc7, Drc4, Depp1, Bend6, Specc1, Skic8, Rprd1a, Mettl3, Eif4enif1, Hmgn3, Atp6v1e2, Pcdh18, Syf2, Atp1a1, A530016L24Rik, Ubxn7, Azi2, Sf3b3, Gtf2b, Map7d1, Mapk7, Mynn, Kif1b, Zfp945,
Zscan29, Gpr153, Rps9, Dxo, Sec22b, Fbn1, Ccdc9b, Ep400, Apbb1, Mrpl39, Idh3a, Zfyve19, Reep5, F2rl1, Inpp5f, Fam217b, Cdc42ep4, Ctsa, Slc25a47, Pcyt2, Cntn2, Eif2ak4, Apc, Mustn1, Cry2,
Nudt9, Taf9, Spata7, Gm42791, Cenpf, Rps16, Trib2, Sgsm3, Cdkn3, Flt3l, Rsad1, Scarb1, Itgb5, Enoph1, Kank3, Slc25a42, Midn, Ppa2, Sccpdh, 1700056E22Rik, Dpysl3, Nhsl1, Med22, Rnd1, Rassf1,
Srsf5, Paqr3, Pop1, Abhd5, Ino80d, Spata31e2, Zbp1, Slc37a1, Mxd3, Slc25a35, Hip1, Avpi1, Acox2, Son, Tmem214, Pip4k2a, Chac2, Tmem175, Upp2, Mcl1, Asphd1, Mef2a, Anapc7, Cc2d1a, Rpl7,
Tec, Arfgap3, Tmem9, Zfp560, Clp1, Etv4, Fas, Arhgap19, Dynll2, Acat3, Thumpd2, Tbx18, Pigh, Mt-Cyb, Wnt9b, Mocs2, Gcc1, Lrrc49, Zfp39, Tbc1d7, Pate2, Relt, Tha1, Alg1, Itgb1bp1,
Ift56, Plod2, Dlx3, Fosl2, Cchcr1, Angpt4, Mthfd2l, Cops7a, Zfp593, Xpr1, Lca5, Brca2, Plppr3, Mideas, Npr3, Commd3, Samd15, Egln2, Copb1, Kctd9, Ssbp3, Eif2s2, Ofd1, Tpcn2, Tsnax,
Abca17, Csf1, Gpt2, Slc25a3, Fxr2, Hspbp1, Cyp3a25, Hcls1, Pms1, Ptprg, Med21, Zfp358, Stard13, Phf13, Dus1l, Ift88, Asb5, Elmod2, Pitpna, Orm1, Shmt1, Oacyl, Ap5z1, Dhrs3, Aamp,
Pla2g6, Bbox1, Gna13, Gm20521, Pcx, Ddx10, Msh5, Gstm7, Rhoc, Map2, Ndor1, Ccp110, Ddah2, Ndufb3, Cnst, Lynx1, Cbr2, Rflnb, Eif4g2, Disp3, Mettl26, Parp6, Wdr44, Rnf145, Serinc1,
Ppie, Usp37, Zfp280c, Irs2, Heatr5a, Lpar2, Carinh, Gsn, Knl1, Tspan17, Gstt3, Chmp2b, Acbd4, Zfp398, Rbm47, Slc25a5, Spg11, Xdh, Samd4, Trappc11, Ube2n, Cebpz, Mettl28, Mtnd5, Adprm,
Slc26a9, Atp11a, Stk38, Haus8, Rars1, Ldlrap1, Pip4p1, Hibadh, Ska1, Man2a2, Slco3a1, Mad2l1, Fndc7, Phlpp1, Slc41a1, Itgb3, Tpmt, Rprd2, Usp21, Ercc3, Letmd1, Aox3, Gdpgp1, Mxra7, Wnt11,
Poc5, Bcl7c, Asns, Eml4, U90926, Rbm3, Dnph1, Tmf1, Mob3c, Cactin, Orai3, Slc30a9, Sez6l2, Gm20503, Noxo1, Ropn1l, Prcc, Tm4sf1, Gask1a, Slc29a2, Rbm19, Thada, Pars2, Dock8, Uvssa,
Snrpe, Med24, Rab3d, R3hdm2, Rgl2, Tars1, Cpsf3, Klhl18, Nbr1, Camk2b, Tcim, Nt5c, Ddt, Tmem186, Wnt5b, Dcbld2, Fam98c, Timm50, Slc7a6, Mtcl2, Ptrh2, Itpkc, 4930553M12Rik, Inpp5k, Ift80,
Mrpl50, Nubp1, Nsun4, Ubac1, Rad23b, Anp32e, Yy1, Cav3, Nid2, Manf, Dux, Zfp652, Smarcd3, Zfp213, Trp53, Fam124a, Dcun1d3, Qpctl, Tmem132b, Whrn, Gngt2, Kansl3, Acvr2b, Unc5b, Klhl11,
Camk1d, Slc16a10, Wrnip1, Gch1, Cers6, Ncstn, Fam13a, Twf2, Gabarapl1, Ccdc116, Srsf4, Mtch1, Nrip1, Zfp322a, Wasl, Ubqln2, Tmem151a, Irak4, Sox8, Tmbim1, Ric8b, Prrc2a, Crispld2, Rock1, Ammecr1l,
Fbxo3, Tnip2, Rnf123, Pdpn, Ormdl3, Mcee, Asap1, Patl1, Cox19, Mical2, Wtap, Pafah1b1, Arl15, Lrrc8b, Atg10, Pycr1, Ptbp3, Eif2s1, Myof, Psmb1, Fdps, Keap1, Fancg, Sox5, Polr3d,
Steap1, Prkab1, P2rx3, H60b, Cd81, Mettl23, Irf1, Efhb, Mgat2, Osmr, Gm10549, Anapc16, Gpd1l, Mrpl9, Tspyl4, Emp2, Fbxo34, Strn3, Rest, Spcs1, Smap2, Zswim9, Brdt, Socs3, Zfp956,
Rpl37a, Ptrh1, Phf20, Immt, Agpat2, H2ac20, Tmtc3, Stk40, Chek1, Rabl2, 1700064H15Rik, Fance, Ro60, Dyrk1b, Snx8, Tmem184b, Txnip, Mtm1, Oxct1, Crip1, Clic1, Gper1, Etfrf1, Kri1, G0s2,
Tmem144, Acly, Ifi30, Erlin1, Slc22a4, Mon2, Lmntd1, Cadm4, Bbc3, Nub1, Ddx31, Zfp595, Scyl3, Mboat1, Mif, Tufm, Farp2, Gzf1, H3c2, Polr3a, Fhl3, Med19, Rap1b, Rassf5, Lgals9,
Rhbdf1, Upp1, Casp7, Fech, Grsf1, Sirt1, Fam13b, Ttc21b, Fbxw17, Angptl2, Lrp5, Tbc1d9, Polh, Spryd3, Bcl2l11, Unk, Prodh, Zkscan5, Ipo8, Zmynd8, Rtn2, Tbc1d31, Ipmk, Rpia, Nup155,
Slirp, Nup88, Ndufc1, Emc9, Tusc1, Ribc1, Pter, Atp6v1a, Ifngr2, Zfyve21, Shld1, Hic2, Sun2, Ppp1r3b, Slc48a1, Oaf, Diras2, Mex3b, Lrrc20, Pogz, Arfgef1, Pidd1, Zfp574, Dtwd1, Sdhaf2,
Adprh, Meis2, Cfap126, Dvl3, Il20rb, Pim3, Syt2, Coq7, Adamts17, Dtl, Tmed5, Kif24, Saxo2, Efnb2, Siah2, Naaa, Alg2, Dhx16, Isoc1, Dennd2d, Trmt2b, Arhgef28, Otud4, Apex1, Gm20517,
Hint2, Kcna7, Apobec1, Slc68a1, Actn1, Gm10720, Prrc1, Abi2, Tmem140, Fgd1, Chchd3, Zfand5, Zfp777, Ppp3cb, Nup153, Cdpf1, Ptges3, Atg4a, Trmt10c, Syvn1, Polr2j, Wbp4, Brca1, Slc7a1, Nnt,
Dpy19l4, Usp45, Cdc42se1, Cog3, Vwa5b2, Osbpl5, Prss36, Jmjd6, Klhl8, Rmi2, Tedc2, Mfsd11, Zc3h12a, Snrk, Mlxipl, Abitram, Fkbp10, Ino80, Usb1, Prkar2b, Lrrc28, Sema6c, Evi2a, Ccdc62, Pik3r2,
Gxylt1, Adamts12, Memo1, Atp7a, Pi4kb, Tmem70, Cdc6, Plekhg5, Cpeb3, Epas1, Tm2d1, Golph3l, Snx30, Elof1, Zfp202, Cyth3, Scoc, Exog, Ago1, Phldb2, Tcea1, Commd1, Spty2d1, Gab1, Txndc5,
Sqstm1, Tm2d3, Prorp, Fastkd3, Mnt, Klf13, Speg, Lrriq3, Scamp5, Bicd2, Dlgap4, Cyhr1, Sack1e, Gtf3a, Man2b2, Rsph3b, Odad1, Pex11b, Eid1, Slc25a16, Zfp219, Noc4l, Fip1l1, Mrpl46, Lpl,
Dab1, Gbp2, Baalc, Slc2a10, Zfpm1, Rad21, Rangap1, Ppcdc, Baiap2l1, Zfp282, Cdkn2d, Nmt1, Mars2, Ttc9c, Fcgrt, Gmfg, Fam98a, Edrf1, Col3a1, Vdac2, Ybx2, Celf6, Sri, Dazap1, Commd5,
Gucd1, Fam72a, Dcakd, Pdia6, Gan, Rbmxl1, Zfp943, Ghitm, Cep295, B3galnt2, Kcnn4, Sez6, Hal, Trib3, Srrt, Mdm4, AB124611, M6pr, Aldh3b2, Mfsd12, Gdf9, AW554918, Cx3cl1, 4933406P04Rik, Arih2,
Rasgrp2, Dnaaf19, Pik3r1, Dmxl1, Fbxl8, Rfx3, Mrps31, Phc3, Lmo7, Mrpl12, Crot, Cby1, Celf2, Ugt1a2, Serinc3, Edc4, Pigf, Kat2a, Lyrm7, Snx27, P4htm, Tarbp2, Dlc1, Clba1, Eif1ax,
Ptma, Scara5, Bbs4, Prepl, Plpp3, Neurl1b, Atp8a1, Lysmd2, Nol9, Msl1, Chd9, Eif1a, Tollip, Chuk, Chtop, Slc25a10, Frg2f1, Mis12, Naa80, Ache, Tmtc4, Calm1, Ccdc74a, Kcnd1, Sdccag8,
Gabpa, Max, Ppm1k, Slc39a13, Atic, Nnmt, Pdcl3, D630039A03Rik, Ywhab, Lasp1, Tent2, Tedc1, Tvp23b, D5Ertd579e, B4galnt4, Usp40, Ston2, Cpox, Dnajc12, Teddm2, Tfe3, Ttll4, Cbx6, Mrgprf, Hbs1l,
Khsrp, P3h2, Plcxd2, Slc61a1, Smpd5, Mterf3, Rabggtb, Zfand2a, Serbp1, Bag6, Zswim6, Plxdc2, Ppfia3, Cyth1, Prn, Fgd2, Arf1, Eef2, Mme, Eif4ebp2, Osbpl10, Plin5, Usp20, Odc1, Esam,
Gltp, Nlgn2, Vamp5, Abhd2, Pde12, Mta2, Ankrd29, Lgi1, D3Ertd751e, Sptbn4, Gdap2, Rhbdd3, Dok1, Hdgf, Ncoa7, Zfp235, Slc72a1, Cep170b, Taf5, Flrt3, Mogat1, Kcnb1, Ccdc28a, Tmem86a, Cdk16,
Afap1, Dzip1l, Cd276, Lrrk1, Glrx2, Agbl5, Rmc1, Bcap31, Tmbim6, Slc49a4, Myc, Lyzl4, Syt12, Tstd2, Chst14, Ncbp2, Hcrtr1, Igsf11, Gadd45a, Psmc6, Slc19a2, Mib2, Mga, Kctd7, Yipf3,
Cenpk, Rpl39, Rrp1b, Slc40a1, Adar, Myoz3, Hoxa3, Dennd2c, Slc36a1, Six2, Tnfsf18, Guk1, Epb41, Kirrel3, Rnf13, Stard8, Prrc2b, Kdm4b, Rnf7, Ccnl1, Actr3b, Adrb2, Lrch1, Nr6a1, Dclk1,
Ift122, G6pdx, Ikbkb, Syt8, Trim39, Tax1bp1, Inip, Pptc7, Slc25a44, Prr11, Hcfc1r1, Sla, Per1, Tmem147, Armh1, Rtraf, Gprin3, Prrg1, Katnal1, Cenpt, Yes1, Gadd45b, Tuba1a, Gga1, Tnks2,
Hrk, Smim8, Capza2, Zbtb37, Slc8b1, Dnm1, Cyp1b1, Wnt4, Smim33, Xiap, Cmip, Tbcd, 4930524J08Rik, Mutyh, Ankrd9, Zpbp2, Ppp1ca, Mecom, Lman2l, Camk2d, Polr1c, Bmf, Tnfaip2, Cmah, Mpp3,
Gusb, Pank1, Dbr1, Il6ra, Sidt2, Zfp809, Zyg11b, Nf1, Ptp4a2, Acvr1c, Med30, Mief2, Ubxn2b, Nek7, Il1r1, Dpysl2, Ces4a, Dcaf4, Aqp6, Tgds, Pdpk1, Pde10a, Hs3st3b1, Creb3, Rundc1,
Zer1, Cd82, Atl1, Lrp8, Cep170, Stx16, Nfatc3, Gsdme, Dnajc19, Kpna4, Alg13, Fam171a1, Sbf2, Usp22, Slc29a3, Fam219a, Vegfd, Rwdd4a, Slc10a3, Pnpt1, Rad51c, Pcolce, Rfx7, Med13, Arhgap22,
2310061I04Rik, Paqr6, Eif2a, Eri2, Igfbp7, Tle3, Tet3, Slc16a1, Tbce, Dlg1, Cd47, Rbm39, Pkp4, Slc9a2, Tm9sf2, Wrn, Rfxank, Zfp420, Naa20, Amot, Gorasp2, Gm26920, Ttc13, Ebp, Phlda1,
Bms1, Oser1, Ccdc110, Stx2, Prkdc, Efr3b, Slc1a5, Nkiras2, Pkm, Gm5475, Immp1l, Pign, Rad17, Sgk3, Camta2, Ipo5, Tacc2, Zfp146, Irgq, Siva1, Ift172, Eef1akmt2, Kcnh6, Klhl21, Wars2,
Aldh3a2, Fdxr, Enc1, Csk, Tmem115, Mob1b, 2310022A10Rik, Tecr, Mitd1, Tgfb1, Ap5b1, Arnt, Trp53inp2, Lsm8, Catsperg1, Ssh2, Etfdh, Npas2, Atp8b3, Abtb2, Zc2hc1c, Pdzd7, P2rx4, Rcor2, Troap,
Slc35b2, Pheta2, Tcea2, Rttn, Bmpr2, Hint1, Ctdspl, Stox2, Cib1, Ift54, Elp3, Iqcc, Actr10, Lrrc42, Gm6034, Wdr70, Foxc2, Atp5f1d, Cyp39a1, Sclt1, Mipol1, Tmem87b, Rps6ka4, Cmbl, Ttc1,
Ror2, Mier3, Fzd4, Ddr2, Mettl16, Slc35d1, Col9a2, Vcam1, Cbx8, Zscan22, Sertad1, Smyd2, Rb1, Tent5b, Birc6, Myo6, Tsga10, Abcf1, Tpgs2, Pmel, Sart1, Zeb2, Greb1l, Olfml2b, Cdc42bpb,
Gm13283, Fgfr2, Arap1, Nfic, Nr5a1, Ucp2, Il17ra, Sting1, Dusp6, Endov, Uqcrfs1, Wdr86, Arf2, Pcnx3, Tbkbp1, Plekhh2, Foxj3, Dedd, Wbp11, Epb41l1, Sucla2, Ttyh1, Mtln, Ncor2, Ddhd2,
H2bc7, Hells, Suclg2, Pias1, Ids, Psmc4, C2cd3, Srprb, Lrpprc, Lurap1l, Acp6, Cycs, Gm21738, Ift52, Mroh8, Lrrc59, Tlcd2, Dbi, Nol3, Hexim2, Tcte2, Klf11, Iqub, Rab11fip3, Taldo1,
Lrg1, Zfp275, Nhsl2, Spsb1, Areg, Wfs1, Cntrob, Xrcc3, Tssc4, Lipt1, Rps15a, Acad12, Rfk, Tmed3, Dync1li1, Wdr6, Tmco4, Zbtb45, Plxnb3, C1qtnf5, Otulin, Fem1c, Cep72, Iqank1, Rhot2,
Por, Igtp, Zfp689, Apbb2, Rsph14, Ttll12, Trmt44, Hsf1, Gpc2, Acaca, Emilin1, Khnyn, Desi1, Tob1, AY074887, Garin1b, Efna3, Prkag2, R3hcc1, Ndufa13, Gm43302, Tars3, Tnfsfm13, Tspyl2, Mrpl24,
Acd, Apaf1, Pole, Itga6, Polrmt, Zfp524, Cebpa, Crebzf, Cyb561d1, Ap4e1, Cplane1, Sik3, Gm11992, Polr1f, Oxsr1, Nup205, Tmem143, Usp6nl, Reep6, Sumf1, Syde2, Rab7, Nedd4, Tmc3, Mettl21a,
Isg20, Optc, Med31, Lyplal1, Lgmn, Slc39a1, Map3k11, Tjap1, Taok2, Dicer1, Brd7, Septin2, Zbtb4, Cacnb2, Prcp, Ttbk2, Pdzd8, Adora2b, Septin11, Ddx60, Tspan31, Bbip1, Pjvk, Timmdc1, Slc35c1,
Clstn1, Pde7a, Stradb, Arfgap1, Stk11, Ube3b, 2310057M21Rik, Kbtbd11, Galk1, Xbp1, Tctn3, Sema3d, Izumo4, Nde1, Rnf182, Swsap1, Pif1, Aktip, Xrcc2, Snn, Mettl14, Sgo2, Mtarc2, Zfp747, Usp43,
Mrpl41, Tsg101, Lzts2, Frmd4a, Mettl25, Cited2, Hnrnph1, Sharpin, Niban1, Serpinb8, Styx, Etnk2, Ubl7, Rnaseh2b, Nop56, Hnrnph3, Misp3, Slc68a2, Ptk2, Cacng2, Degs1, Stx17, Etv5, Akap11, Nell2,
Acadl, Vgll4, Sgtb, Exoc6b, Med1, Npc1, Kansl1l, Cyp2e1, Ppp1r3d, Ark2c, Slc10a7, Ubr5, Rtel1, Tcf25, Gabarap, Rcc1, Otud6b, Tmem218, Gpank1, Ing5, Hps1, Gnb2, G6pc3, Spindoc, Snx21,
Tle4, Mrpl32, 1810024B03Rik, Dipk2a, Fam50a, Napa, Bsg, Plekhj1, Gpatch3, Angel1, Cox20, Jag1, Anxa6, Trps1, Cdc25b, Szrd1, Prr14, A330017A19Rik, Snx22, Slc35g1, Zc3hav1l, Uqcc6, Gm10974, Rnf10, H2ac6,
Eif3e, Fkbp7, Cdc42ep2, Il7, Tmem47, Ap3s2, Hadhb, Slc9a6, Tnfsf13, Pold4, Vkorc1l1, Ptov1, Thg1l, Antkmt, Erc1, N4bp1, Med28, Med27, Atp5pb, Rasa3, Atxn7l3b, Phf12, Cln5, Dcaf15, Ddx50,
Ccdc124, Zkscan3, Ptpn12, Smc1a, Ndufs5, Dera, Cul4a, Ankrd16, Foxa3, Rpp38, Braf, Ggcx, Slc43a1, Eml1, Tmem131l, Ess2, Dennd1a, Malsu1, Rpl18a, Dynlt1, Arl2bp, Hspb8, Cacng7, Rxra, Nyap1,
Xrra1, Trappc2b, Vwa8, Dnajc14, Jmjd4, Slc30a6, Sertad2, Hsd17b4, Esrra, Med8, Hsd17b12, Sema7a, Cd59a, Man1a, Wars1, Cdv3, Eif1ad10, BC029722, Gm9961, Acacb, Cyb5r3, Acot11, Atf3, Mecp2, Ift25

Transcription factor: Nfia (nuclear factor I/A)
